Organism: Homo sapiens
Source: DisGeNET, all sources
Class: Finding

Score 0.1 to 0.3 (8):
AKT2, LEP, LEPR, LIPE, LMNA, AGPAT2, BSCL2, CIDEC

Disease: Decreased serum leptin
UMLS: C1837802
